aerd
Homo sapiens, Harmonizome dataset GeneRIF Biological Term Annotations

Set type: biological term
Association: gene-biological term associations from literature-supported statements describing functions of genes
Measurement: association by literature curation

Genes (15):
A2M, ADRB2, APOA1, BIRC5, CP, DCBLD2, HLA-DPB1, IL17RA, POLR1H, POSTN, RGS7BP, RNASE3, TAP1, TAP2, TBXA2R
